Compound: PD190822
Species: Homo sapiens
Database: Probes & Drugs

Targets (4):
- SCN1A (sodium voltage-gated channel alpha subunit 1): biochemical pActivity 6.95; cellular pActivity 6.95
- SCN2A (sodium voltage-gated channel alpha subunit 2): biochemical pActivity 8.0; cellular pActivity 8.0
- SCN5A (sodium voltage-gated channel alpha subunit 5): biochemical pActivity 5.88; cellular pActivity 5.88
- SCN9A (sodium voltage-gated channel alpha subunit 9): biochemical pActivity 8.7; cellular pActivity 8.52
